microRNA set: RP11-361H10.4
Species: Homo sapiens
Database: miEAA, NPInter mature

microRNAs (1):
hsa-miR-106a-3p
